# protein serine kinase activity

Organism: Dictyostelium discoideum
Source: Gene Ontology annotations
Aspect: molecular function
Evidence codes: EXP inferred from experiment; IDA direct assay; IEA electronic annotation; ISS sequence or structural similarity

Catalysis of the reactions: ATP + protein serine = ADP + protein serine phosphate.

Genes annotated directly (4):
- gskA (GSK family protein kinase): enables, IDA (has input pdeD; has input DDB_G0293044; has input dct) PMID:29626371
- pakB (PAKA subfamily protein kinase): enables, EXP PMID:15509655; EXP PMID:8900194; IDA (has input pakB; has input phospholipid; part of peptidyl-serine autophosphorylation) PMID:9774403; IEA
- pakC (PAKA subfamily protein kinase): enables, EXP PMID:15483055; IEA
- pkaC (PKA family protein kinase): enables, IDA (has input gdt1) PMID:11270120; IEA

Genes annotated directly: enables, IEA (180):
arkA, atr1, aurK, cak1-1, cak1-2, casK, cdc7, cdk1, cdk10, cdk11, cdk5, cdk7, cdk8, clkA, DDB_G0267514, DDB_G0267566, DDB_G0267686, DDB_G0268078, DDB_G0268642, DDB_G0268876, DDB_G0269628, DDB_G0271402, DDB_G0271538, DDB_G0271682, DDB_G0272092,
DDB_G0272254, DDB_G0272282, DDB_G0272797, DDB_G0274007, DDB_G0275165, DDB_G0276181, DDB_G0276461, DDB_G0276527, DDB_G0277071, DDB_G0277165, DDB_G0277449, DDB_G0277539, DDB_G0277989, DDB_G0278487, DDB_G0278509, DDB_G0278521, DDB_G0278535, DDB_G0278665, DDB_G0278845, DDB_G0279405, DDB_G0279719, DDB_G0280111, DDB_G0280133, DDB_G0280461, DDB_G0280557,
DDB_G0280643, DDB_G0280717, DDB_G0281331, DDB_G0281745, DDB_G0282417, DDB_G0282777, DDB_G0282895, DDB_G0282963, DDB_G0283065, DDB_G0283301, DDB_G0283337, DDB_G0283821, DDB_G0283927, DDB_G0284029, DDB_G0284491, DDB_G0286465, DDB_G0286481, DDB_G0286841, DDB_G0286997, DDB_G0287001, DDB_G0288147, DDB_G0288795, DDB_G0290621, DDB_G0290859, DDB_G0291133,
DDB_G0291350, DDB_G0291516, DDB_G0291664, DDB_G0291842, DDB_G0291918, DDB_G0292550, DDB_G0293276, DDB_G0293292, DDB_G0293958, dhkG, dnapkcs, drkA, drkB, drkC, drkD, dyrk1, dyrk2, erkA, erkB, fhkA, fhkB, fhkC, fhkD, fhkE, gbpC,
gdt2, gdt4, gdt8, gdt9, gefX, ifkA, ifkB, ifkC, iksA, ireA, irlA, irlB-1, irlB-2, irlC, irlD, irlE, irlF-1, irlF-2, kinX, kinY, krsA, krsB, kxcA, lkb1, mps1,
mrkA, mrkB, mrkC, ndrA, ndrB, ndrC, ndrD, nek2, nek3, pakA, pats1, pdkA, pdkB, phg2, pkaD, pkbA, pkgA, pkgB, pkgC, plk, pXi, pyk3, pyk4, qkgA-1, qkgA-2,
rckA, rio1, rio2, roco11, roco4, roco5, roco6, roco7, roco8, roco9, samkA, samkB, samkC, shkA, shkB, shkC, shkD, shkE, sky1, smg1, snfA, spkA-1, spkA-2, svkA, tor,
tsuA, vps15, vwkA, yakA, zakA

Genes annotated directly: enables, ISS; IEA (35):
atg1, bud32, DDB_G0268550, DDB_G0270146, DDB_G0278901, DDB_G0284251, DDB_G0286627, DDB_G0292350, dst1, dst2, dst3, dst4, fnkA, fnkB, fnkE, fray1, fray2, kxcB, mekA, mkcA, mkcB, mkcC, mkcD, mkcE, mkcF,
mkkA, pakD, pakE, pakF, pakG, pakH-1, pakH-2, pip5k3, prpf4B, sepA

Identifier: GO:0106310
Synonyms: protein-serine kinase activity
Parent terms: is a protein kinase activity
